# DPRX (divergent-paired related homeobox)

Organism: Homo sapiens
Source: ChEA3 tissue library, heart
Content: genes co-expressed with the factor in samples of this tissue

Co-expressed genes (300):
RP11-10I6.2 TRGV10 OR8R1P RP11-111E14.2 RP5-934G17.6 AC132008.1 GS1-531I17.3 AC019206.1 RP11-162O14.1 RP11-162O14.2 OR5K1 LCN1P1 GOLGA2P4 MTND5P19 KLK12 RP11-338C15.2 TRAV12-2 RP11-19J3.5 RP3-418A9.3 TRAJ55 AC127391.3 RP4-659I19.1 LINC02694 RP4-742C19.12 RP11-430K21.2
TRBVB RP11-1259L22.2 RP11-359P18.6 RP11-142L1.3 GH1 RP5-891H21.5 RP4-654C18.1 PRDX4P1 RP11-354B3.1 COX17P1 COX6CP1 NDUFB4P10 SPDYE4 RP11-478H16.1 TRBV19 RP11-357E16.1 RPSAP22 RP11-564A8.8 RP11-616K6.1 MTATP6P22 TRAV26-1 S100G RP11-430G17.1 ZFAND6P1 TRAJ60
RP11-169D4.3 RBMX2P4 NXT1P1 RP11-407P15.2 VN1R90P RP11-666O2.5 TRAV4 RP11-564C24.1 TRBV29-1 PLA2G2F MTCO2P20 RP4-781L3.1 FCRL4 MTND4LP14 RP11-925D8.3 RP11-649E7.8 VSIG2 RP11-521C20.1 RP11-15E1.4 RP11-340M11.1 RP11-383G10.1 RP1-144C9.2 RHO ADORA2BP1 RP3-393E18.3
RP11-402J7.2 CTD-3187F8.15 RTP5 CTD-2206N4.5 MRPS18CP6 MTND6P9 CTB-167G5.3 HIF1AP1 GPR174 GS1-388B5.1 BPIFA4P SEPTIN14P2 AC010967.1 OR9H1 RP11-203M5.6 OR2B11 MMP27 AC087163.3 DNAJC19P4 RP11-718M20.5 OR5K2 RP3-391O22.1 TAB3P1 TRAJ59 TUBA4B
OR2K2 EZHIP CETN1 ELOCP28 RP11-456J20.2 CHRDL2 RP11-63A23.2 TKTL2 RP11-44N12.4 TRAJ56 ODF4 SUB1P4 HAUS4P1 RP11-646J21.7 MTND5P32 OR8U3 HNRNPA3P2 MTCO3P5 MRPS33P2 SMIM23 GPR15 PPIAP16 AC005336.4 TRBV9 MRPS21P8
TAS2R42 RP11-55C6.1 CMB9-14B22.1 RP11-730B22.1 RP11-356O22.4 TRAJ36 RP11-159H10.4 CTC-431G16.3 CEACAMP2 DDX3P2 HMGN1P24 OR2AO1P RP11-597M17.3 AC006960.5 HTR3D TRBV6-5 HSPE1P2 AP001187.11 RP11-326A13.3 GLUD1P9 RP11-260A9.1 RP11-366N18.2 RP11-775E10.1 ACTR3BP3 RP4-673D20.5
ROBO2P1 ODF1 ICOS ATP5MGP4 RP11-98F19.1 PCNAP4 BNIP3P36 TRBV6-6 PIP5K1P2 RP1-127L4.10 HDC EIF4EBP2P2 OR11H3P TUBB3P2 TRAV21 PDHA2 RP11-96F8.1 TRAJ3 RP11-666O2.4 YTHDF1P1 MTCO1P6 RP5-1065J22.2 RPL35AP32 OR56B1 TRAV13-2
SCGB1D1 RP11-27M5.1 RP11-213G2.5 AC004383.3 PDCL2P2 WBP1LP3 KRT72 RP11-25D10.2 CDY3P TAS2R38 IGHV3OR16-6 MTND5P24 LL0XNC01-73E8.1 U82671.8 CISD1P1 PRM3 RPL21P75 RP11-227G15.6 RP11-732A19.1 POLR2KP2 RP11-388K12.3 RP11-321E2.5 TRAV13-1 CTA-221G9.10 TRAJ1
WDR95P IMMP1LP3 RP11-74D3.2 RP11-471J7.1 C1GALT1P3 KRTAP13-4 TRAV26-2 AC009237.5 FGF7P1 TRAJ52 TRAJ2 AC093063.2 RP11-550A9.1 AC073135.2 RP11-299H22.4 FAM170B RP11-1113L8.2 KRTAP10-5 RNF6P1 TRBV7-6 HNRNPA3P15 RP11-355K23B.1 RP11-299H22.3 PRY PRELID3BP6
MTND1P19 RP4-761I2.5 TSPY4 RP11-74B21.1 PRSS38 GHC-210E9.2 KRT37 MRPS36P3 TRAJ57 B3GNTL1P1 TRBV2 MTATP6P20 RP11-712C19.1 RP11-281B1.2 RP11-160N1.11 CHCHD2P4 RP11-366M4.17 PHF2P2 BTF3P6 CYCSP43 IGHV3-19 MTND5P8 PRPF38AP2 CES1P2 RP11-583F24.7
TRAJ26 DPRXP6 SIGLEC7 RP11-169K17.2 TRIM51BP CTB-31N19.2 CTB-95B16.1 RP11-440E5.1 RP11-407N8.4 RP1-56K13.6 CTD-2547E10.5 RAC1P8 AP002530.2 TRAJ17 BOLA3P4 MTCYBP23 PPP3R2 RP11-60E8.4 RP11-72K17.1 MTCO1P35 RP5-1050K3.3 KIR2DS4 FDX1P2 RP11-736N17.9 RP11-95P2.4
RP11-725G5.3 TRAJ44 RBISP1 DEFB118 TRAV29DV5 TRAV14DV4 RP4-756H11.4 FMR1NB RNFT1P2 RP11-313E19.1 OFD1P10Y RP11-136I13.1 HMGN2P21 CYP3A51P AC004004.2 RSL24D1P5 TRBV5-4 RP11-882I15.1 TRAV8-6 TRAJ10 AC009310.1 RP1-13D10.2 HMGB1P29 MTCO1P39 RP1-241P17.7
